mitochondrial S-adenosyl-L-methionine transmembrane transport
Homo sapiens, Gene Ontology annotations

The process in which S-adenosyl-L-methionine is transported across a mitochondrial membrane, into or out of the mitochondrion.

Identifier: GO:1990543
Parent terms: is a S-adenosyl-L-methionine transmembrane transport
Aspect: biological process
Evidence codes: IMP mutant phenotype

Genes annotated directly (1):
- SLC25A26 (solute carrier family 25 member 26): involved in, IMP PMID:26522469; IMP PMID:34375635
